Chromosome UScaf726
Sus scrofa, miEAA, miRBase Chromosomes mature

microRNAs (2):
- ssc-miR-140-3p
- ssc-miR-140-5p
